Phenotype: obsolete negative regulation of convergent extension involved in axis elongation
Species: Danio rerio
Database: ZFIN single-gene phenotypes, by affected structure or process
Description: OBSOLETE. Any process that stops, prevents or reduces the frequency, rate or extent of convergent extension involved in axis elongation.
Identifier: GO:1901233
Synonyms: down regulation of convergent extension involved in axis elongation; down-regulation of convergent extension involved in axis elongation; downregulation of convergent extension involved in axis elongation
Aspect: biological process

Genes whose perturbation gives this phenotype (1):
- sinup (siaz-interacting nuclear protein): (delayed) WT + MO1-sinup ZDB-PUB-181127-92
